Germinal center B cell, Undefined, Diffuse large B-cell lymphoma
Homo sapiens, CellMarker 2.0

Cell Ontology: CL:0000844
Papers: The landscape of tumor cell states and ecosystems in diffuse large B cell lymphoma. Cancer cell 2021 (PMID 34597589)
Tissue: Undefined
Condition: Diffuse large B-cell lymphoma

Marker genes (4):
- FOXO1 (forkhead box O1): experiment (PMID 34597589)
- MME (membrane metalloendopeptidase): experiment (PMID 34597589)
- BCL6 (BCL6 transcription repressor): experiment (PMID 34597589)
- MEF2B (myocyte enhancer factor 2B): experiment (PMID 34597589)
